Gene list: klf7
Organism: Homo sapiens
Source: Harmonizome dataset GeneRIF Biological Term Annotations
Set type: biological term
Association: gene-biological term associations from literature-supported statements describing functions of genes
Measurement: association by literature curation
Kruppel-like factor 7 (ubiquitous). The protein encoded by this gene is a member of the Kruppel-like transcriptional regulator family. Members in this family regulate cell proliferation, differentiation and survival and contain three C2H2 zinc fingers at the C-terminus that mediate binding to GC-rich sites. This protein may contribute to the progression of type 2 diabetes by inhibiting insulin expression and secretion in pancreatic beta-cells and by deregulating adipocytokine secretion in adipocytes. A pseudogene of this gene is located on the long arm of chromosome 3. Alternative splicing results in multiple transcript variants. [provided by RefSeq, Aug 2012] (NCBI Entrez Gene Database, 8609)

Genes (2):
- KLF7 (KLF transcription factor 7)
- FBXO38 (F-box protein 38)
